Organism: Homo sapiens
Source: Harmonizome
Gene-disease associations sourced from curated repositories, GWAS catalogues, animal models and the scientific literature

## Rapidly Progressive Periodontitis
Genes: CFB, CXCL8

## Atypical Werner Syndrome
Genes: BLM, LMNA, POLD1, WRN

## Xq25 Duplication Syndrome
Genes: STAG2

## Flared Humeral Metaphysis
Flaring (increase of width with a splayed appearance) of the humeral metaphysis. (Human Phenotype Ontology, HP_0003911)
Genes: EZH2, TRPV4

## Polyostotic Fibrous Dysplasia, Somatic, Mosaic
Genes: GNAS

## Renal Pelvis And Ureter Urothelial Carcinoma
Genes: BCL2, MVP

## Osteopenia Periarticular
Genes: REN

## Prostate Lymphoma
Genes: DPYSL3, OPCML

## Tert Deficiency
Genes: UCN3

## Hemifacial Seizures
Genes: GABRG2, GRIN2A, SRPX2, TBC1D24

## Multiple Trichoepitheliomas
Genes: CYLD

## Angiomatosis
Genes: CD1A, NHLRC2, PIK3CA, TSC2

## Bovine Protoporphyria
Genes: FECH

## Phagocytic Immunodeficiency
Genes: RAC2

## Osteomyelitis Due To Staphylococcus Aureus
Genes: CHI3L1

## Nevi Flammei, Familial Multiple
Genes: GNAQ

## Congenital Vascular Proliferation
Genes: GNAQ

## Melorheostosis With Osteopoikilosis
Melorheostosis with osteopoikilosis is a rare sclerosing bone dysplasia, combining the clinical and radiological features of melorheostosis and osteopoikilosis (see these terms), that has been reported in some families with osteopoikilosis and that is characterized by a variable presentation of limb pain and deformities. (Orphanet Rare Disease Ontology, Orphanet_1879)
Genes: LEMD3

## Neutrophilic Panniculitis
Genes: BRAF, EGFR, MYSM1

## Neuromuscular Toxicity
Genes: ERBB4

## Basaloid Carcinoma Of The Anus
Genes: CYLD

## Benign Congenital Myopathy
Genes: DMD

## Gastric Candidiasis
Genes: PLD1

## Staphylococcus Epidermidis Infection
Genes: PAEP, PREP, PTPN22

## Hyperpipecolic Acidemia
Genes: CAT, HSD17B4, PIPOX

## Abnormality Of Upper Lip Vermillion
An abnormality of the vermilion border, the sharp demarcation between the lip (red colored) and the adjacent normal skin. (Human Phenotype Ontology, HP_0011339)
Genes: SSR4

## Congenital Bronchogenic Cyst
Genes: AKT1, BRAF, PRKAR1A, PTEN

## Aminoacylase 1 Deficiency
Genes: ABHD14A-ACY1, ACY1

## Secondary Focal Segmental Glomerulosclerosis
Genes: ACTN4, CXCR4, EPAS1, TRPC6

## Intermittent Lactic Acidemia
An intermittent (discontinuous) form of lactic acidemia. (Human Phenotype Ontology, HP_0004913)
Genes: ATP5F1D, FBP1, SLC25A42, TANGO2, TAFAZZIN


Collection: DisGeNET Gene-Disease Associations
